Organism: Macaca mulatta
Source: Gene Ontology annotations
Aspect: biological process
Evidence codes: IEA electronic annotation

Genes annotated directly (1):
- NLGN1 (neuroligin 1): involved in, IEA

GO term: cytoskeletal matrix organization at active zone
The assembly and arrangement of cytomatrix proteins to form complexes in the cell cortex beneath the active zone, i.e. just beneath the presynaptic plasma membrane.
Identifier: GO:0048789
Synonyms: cytoskeletal matrix organisation at active zone
Parent terms: is a cortical cytoskeleton organization
